Organism: Homo sapiens
Source: Enrichr library DisGeNET
Set type: genes associated with a disease
Resource: https://www.disgenet.org

Genes (14):
- KIRREL3 (kirre like nephrin family adhesion molecule 3)
- JBS (Jacobsen syndrome)
- NRGN (neurogranin)
- BSX (brain specific homeobox)
- AFF2 (ALF transcription elongation factor 2)
- CBL (Cbl proto-oncogene)
- TMEM67 (transmembrane protein 67)
- MYH10 (myosin heavy chain 10)
- RPGRIP1L (RPGRIP1 like)
- CTBP2 (C-terminal binding protein 2)
- FLI1 (Fli-1 proto-oncogene, ETS transcription factor)
- ETS1 (ETS proto-oncogene 1, transcription factor)
- CC2D2A (coiled-coil and C2 domain containing 2A)
- FLII (FLII actin remodeling protein)

Gene set: Jacobsen Distal 11q Deletion Syndrome
